# melanoma

Organism: Xenopus tropicalis
Source: Alliance of Genome Resources disease annotations
Evidence codes: IEA electronic annotation

A cell type cancer that has material basis in abnormally proliferating cells derives from melanocytes which are found in skin, the bowel and the eye.

Associated genes (84):
- acss1 (acyl-CoA synthetase short chain family member 1): implicated via orthology, IEA based on ACSS1 (Hsa)
- acss2 (acyl-CoA synthetase short chain family member 2, gene 1): implicated via orthology, IEA based on ACSS2 (Hsa)
- antxr1 (ANTXR cell adhesion molecule 1): implicated via orthology, IEA based on ANTXR1 (Hsa)
- arpc2 (actin related protein 2/3 complex subunit 2): marker via orthology, IEA based on ARPC2 (Hsa)
- ass1 (argininosuccinate synthase 1): implicated via orthology, IEA based on ASS1 (Hsa)
- atrx (ATRX chromatin remodeler): marker via orthology, IEA based on ATRX (Hsa)
- bcl2 (B-cell CLL/lymphoma 2): marker via orthology, IEA based on BCL2 (Hsa)
- bcl2l1 (BCL2 like 1): marker via orthology, IEA based on BCL2L1 (Hsa)
- bmp4 (bone morphogenetic protein 4): implicated via orthology, IEA based on BMP4 (Hsa)
- braf (B-Raf proto-oncogene, serine/threonine kinase): implicated via orthology, IEA based on BRAF (Hsa); IEA based on BRAF (Hsa), Braf (Mmu)
- brca2 (BRCA2, DNA repair associated): implicated via orthology, IEA based on BRCA2 (Hsa)
- brd2 (bromodomain containing 2): marker via orthology, IEA based on BRD2 (Hsa)
- brd4 (bromodomain containing 4): marker via orthology, IEA based on BRD4 (Hsa)
- cat (catalase, gene 1): implicated via orthology, IEA based on CAT (Hsa)
- cat.2 (catalase, gene 2): implicated via orthology, IEA based on CAT (Hsa)
- cat.3 (catalase, gene 3): implicated via orthology, IEA based on CAT (Hsa)
- cav1 (caveolin 1): marker via orthology, IEA based on CAV1 (Hsa)
- cd40 (CD40 molecule, TNF receptor superfamily member 5): implicated via orthology, IEA based on CD40 (Hsa)
- cdc20 (cell division cycle 20): implicated via orthology, IEA based on CDC20 (Sce)
- cdkn1a (cyclin-dependent kinase inhibitor 1A): marker via orthology, IEA based on CDKN1A (Hsa)
- cdkn2b (cyclin-dependent kinase inhibitor 2B): implicated via orthology, IEA based on CDKN2A (Hsa)
- ctla4 (cytotoxic T-lymphocyte associated protein 4): implicated via orthology, IEA based on CTLA4 (Hsa)
- ctns (cystinosin, lysosomal cystine transporter): implicated via orthology, IEA based on ERS1 (Sce)
- ehmt2 (euchromatic histone-lysine N-methyltransferase 2): marker via orthology, IEA based on EHMT2 (Hsa)
- eln1 (tropoelastin 1): marker via orthology, IEA based on ELN (Hsa)
- ercc2 (excision repair cross-complementation group 2): implicated via orthology, IEA based on ERCC2 (Hsa)
- ercc5 (excision repair cross-complementation group 5): implicated via orthology, IEA based on ERCC5 (Hsa)
- esr1 (estrogen receptor 1): marker via orthology, IEA based on ESR1 (Hsa)
- esr2 (estrogen receptor 2): marker via orthology, IEA based on ESR2 (Hsa)
- fas (Fas cell surface death receptor): implicated via orthology, IEA based on FAS (Hsa)
- faslg (Fas ligand): implicated via orthology, IEA based on FASLG (Hsa)
- galc (galactosylceramidase): implicated via orthology, IEA based on galcb (Dre)
- ggt1 (gamma-glutamyltransferase 1): marker via orthology, IEA based on GGT1 (Hsa)
- gper1 (G protein-coupled estrogen receptor 1): marker via orthology, IEA based on GPER1 (Hsa)
- ier2 (immediate early response 2): marker via orthology, IEA based on IER2 (Hsa)
- ikbkb (inhibitor of kappa light polypeptide gene enhancer in B-cells, kinase beta): implicated via orthology, IEA based on IKBKB (Hsa)
- il1b (interleukin 1 beta): implicated via orthology, IEA based on IL1B (Hsa)
- ing4 (inhibitor of growth family member 4): implicated via orthology, IEA based on YNG2 (Sce)
- ing5 (inhibitor of growth family member 5): implicated via orthology, IEA based on YNG2 (Sce)
- junb (jun B proto-oncogene): implicated via orthology, IEA based on JUNB (Hsa)
- kdm2a (lysine (K)-specific demethylase 2A): implicated via orthology, IEA based on kdm2aa (Dre)
- kdm7a (lysine (K)-specific demethylase 7A): implicated via orthology, IEA based on KDM7A (Hsa)
- kdr (kinase insert domain receptor): marker via orthology, IEA based on KDR (Hsa)
- kdrl (kinase insert domain receptor like): marker via orthology, IEA based on FLT1 (Hsa)
- kit (KIT proto-oncogene receptor tyrosine kinase): marker via orthology, IEA based on KIT (Hsa)
- LOC100490385 (glutathione S-transferase P 1): implicated via orthology, IEA based on GSTP1 (Hsa)
- LOC100494743 (intercellular adhesion molecule 5): marker via orthology, IEA based on ICAM1 (Hsa)
- LOC100494903 (intercellular adhesion molecule 5): marker via orthology, IEA based on ICAM1 (Hsa)
- LOC101730710 (glutathione S-transferase P 1): implicated via orthology, IEA based on GSTP1 (Hsa)
- LOC101734425 (CST complex subunit STN1-like): implicated via orthology, IEA based on STN1 (Hsa)
- LOC105946938 (interleukin-1 beta-like): implicated via orthology, IEA based on IL1B (Hsa)
- LOC116412125 (rap1 GTPase-activating protein 2-like): marker via orthology, IEA based on RAP1GAP (Hsa)
- lrp1b (LDL receptor related protein 1B): implicated via orthology, IEA based on LRP1B (Hsa)
- lta (lymphotoxin alpha): marker via orthology, IEA based on LTA (Hsa)
- mapk1 (mitogen-activated protein kinase 1): implicated via orthology, IEA based on MAPK1 (Hsa)
- mc1r (melanocortin 1 receptor): implicated via orthology, IEA based on MC1R (Hsa)
- mgmt (O-6-methylguanine-DNA methyltransferase): marker via orthology, IEA based on Mgmt (Rno)
- mhc2-daa (major histocompatibility complex, class II, DA alpha): implicated via orthology, IEA based on HLA-DQA1 (Hsa)
- mitf (melanocyte inducing transcription factor): marker via orthology, IEA based on MITF (Hsa)
- myo5a (myosin VA): implicated via orthology, IEA based on MYO4 (Sce)
- myo5b (myosin VB): implicated via orthology, IEA based on MYO4 (Sce)
- myo5c (myosin VC): implicated via orthology, IEA based on MYO4 (Sce)
- naf1 (nuclear assembly factor 1 ribonucleoprotein): implicated via orthology, IEA based on NAF1 (Hsa)
- nfkb1 (nuclear factor of kappa light polypeptide gene enhancer in B-cells 1): implicated via orthology, IEA based on NFKB1 (Hsa)
- nfkbia (NFKB inhibitor alpha): implicated via orthology, IEA based on NFKBIA (Hsa)
- nras (neuroblastoma RAS viral (v-ras) oncogene homolog): implicated via orthology, IEA based on NRAS (Hsa)
- nuf2 (NDC80 kinetochore complex component NUF2): marker via orthology, IEA based on NUF2 (Hsa)
- ppargc1a (PPARG coactivator 1 alpha): marker via orthology, IEA based on PPARGC1A (Hsa)
- rap1gap (RAP1 GTPase activating protein): marker via orthology, IEA based on RAP1GAP (Hsa)
- ret (ret proto-oncogene): implicated via orthology, IEA based on RET (Hsa)
- rhob (ras homolog family member B): implicated via orthology, IEA based on Rhob (Rno)
- rnaset2 (ribonuclease T2): implicated via orthology, IEA based on RNASET2 (Hsa)
- rtel1 (regulator of telomere elongation helicase 1): implicated via orthology, IEA based on RTEL1 (Hsa)
- setdb1 (SET domain bifurcated 1): marker via orthology, IEA based on SETDB1 (Hsa)
- sod2 (superoxide dismutase 2): marker via orthology, IEA based on SOD2 (Hsa)
- sox2 (SRY-box 2): marker via orthology, IEA based on SOX2 (Hsa)
- stn1 (STN1, CST complex subunit): implicated via orthology, IEA based on STN1 (Hsa)
- tert (telomerase reverse transcriptase): marker via orthology, IEA based on TERT (Hsa)
- tp53 (tumor protein p53): implicated via orthology, IEA based on TP53 (Hsa), tp53 (Dre)
- trappc1 (trafficking protein particle complex subunit 1): implicated via orthology, IEA based on BET5 (Sce)
- tyr (tyrosinase): implicated via orthology, IEA based on TYR (Hsa) | marker via orthology, IEA based on TYR (Hsa)
- vdr (vitamin D receptor): implicated via orthology, IEA based on VDR (Hsa)
- vegfa (vascular endothelial growth factor A): marker via orthology, IEA based on VEGFA (Hsa)
- vegfb (vascular endothelial growth factor B): marker via orthology, IEA based on VEGFA (Hsa)

Further genes annotated to more specific terms (38):
- eml2 (EMAP like 2)
- grm1 (glutamate receptor, metabotropic 1)
- pdcd4 (programmed cell death 4)
- chaf1b (chromatin assembly factor 1 subunit B)
- kdm5b (lysine demethylase 5B)
- oca2 (oculocutaneous albinism II)
- arhgap44 (Rho GTPase activating protein 44)
- mmp9.2 (matrix metallopeptidase 9 gene 2)
- apcs.3 (amyloid P component, serum gene 1)
- apcs.2 (amyloid P component, serum, gene 2)
- stk11 (serine/threonine kinase 11)
- gnaq (guanine nucleotide binding protein (G protein), q polypeptide)
- aff4 (AF4/FMR2 family member 4)
- ddr1 (discoidin domain receptor tyrosine kinase 1)
- agt (angiotensinogen)
- gstm1 (glutathione S-transferase mu 1)
- crp.2 (C-reactive protein, pentraxin-related, gene 2)
- pot1 (protection of telomeres 1)
- serpine1 (serpin peptidase inhibitor, clade E (nexin, plasminogen activator inhibitor type 1), member 1)
- stat3.2 (signal transducer and activator of transcription 3, gene 2)
- mcam (melanoma cell adhesion molecule)
- mmp1 (matrix metallopeptidase 1)
- cdk4 (cyclin-dependent kinase 4)
- xrcc3 (X-ray repair complementing defective repair in Chinese hamster cells 3)
- eif1ax (eukaryotic translation initiation factor 1A X-linked)
- mhc1-uca (major histocompatibility complex, class 1, UC alpha chain)
- mbd4 (methyl-CpG binding domain 4, DNA glycosylase)
- ctcf (CCCTC-binding factor)
- gstt1 (glutathione S-transferase theta 1)
- hif1a (hypoxia inducible factor 1 subunit alpha)
- mmp2 (matrix metallopeptidase 2)
- bap1 (BRCA1 associated deubiquitinase 1)
- stat3 (signal transducer and activator of transcription 3 gene 1)
- fancd2 (FA complementation group D2)
- igf1 (insulin like growth factor 1)
- fanca (FA complementation group A)
- mhc1-uaa (major histocompatibility complex, class I, UA alpha chain)
- crp.1 (C-reactive protein, pentraxin-related, gene 1)

Identifier: DOID:1909
Synonyms: Malignant Melanoma; malignant melanomas; Malignant Melanoma, Somatic; melanomas; naevocarcinoma
Parent terms: is a cell type cancer; is a Nevi and Melanomas
Child terms with annotated genes: melanoma and neural system tumor syndrome (1); uveal melanoma (20); familial melanoma (9); skin melanoma (36)
